# abnormal retinal pigmented epithelium morphology

Organism: Xenopus tropicalis
Source: Xenbase phenotype annotations

Any unspecified morphological anomaly of the retinal pigmented epithelium, such as, for example, abnormal shape or colour.

Genes whose perturbation gives this phenotype (1):
- mtnr1a (melatonin receptor 1A): CRISPR PMID:32792587

Identifier: XPO:0102239
Synonyms: abnormal morphology of retinal pigmented epithelium
